Organism: Homo sapiens
Source: Harmonizome dataset Reactome Pathways 2024
Set type: pathway
Association: protein-pathway associations from curated pathways
Measurement: association by literature curation

Genes (176):
RAE1, WRN, SAE1, NUP88, SUMO2, FOXL2, PARK7, NSMCE1, CBX5, CASP8AP2, SMC6, AURKB, RANBP2, VDR, SENP5, NFKBIA, PCGF2, BIRC5, PPARGC1A, NUP54, NSMCE3, CBX4, THRB, NPM1, NUP43,
PIAS4, NCOA1, PPARA, SENP2, NUP50, SATB1, RWDD3, PHC2, SEH1L, RXRA, NUP42, NR1I2, NR5A1, BMI1, L3MBTL2, HNRNPK, NUP155, DDX5, AAAS, PHC1, RNF168, MBD1, SMC5, EID3, NUP188,
NCOA2, SUMO1, NCOR2, NUP214, RING1, ZBED1, TRIM28, IKBKG, SUMO3, DDX17, MTA1, UHRF2, ZBTB35, SIN3A, CBX2, NR1H3, RORA, DNMT3A, RPA1, NUP160, NUP62, TP53BP1, NSMCE2, NOP58, PPARG,
TFAP2B, NUP37, IKBKE, EP300, PIAS1, CDCA8, SP100, RNF2, AURKA, NDC1, STAG1, HDAC7, CBX8, UBE2I, HNRNPC, SMC1A, TRIM27, BRCA1, RARA, NUP205, NR3C2, AR, TP53, TFAP2A, INCENP,
NUP210, STAG2, NFKB2, NUP85, ZNF350, TFAP2C, HDAC1, XPC, MDC1, NR1H2, ESR1, SP3, NUP98, HIPK2, PGR, MITF, EIF2AK2, NUP58, POM121, CREBBP, NUP35, NR5A2, TDG, CETN2, HIC1,
TPR, PHC3, NUP107, NUP93, VHL, SCMH1, DNMT1, DNMT3B, BLM, HERC2, RELA, PML, RAD21, NR2C1, NSMCE4A, POM121C, SATB2, CHD3, MRTFA, NUP133, RANGAP1, HDAC2, XRCC4, RAD52, PIAS2,
DAXX, UBA2, SEC13, SMC3, TOP2B, NRIP1, NUP153, SUZ12, ING2, MDM2, CDKN2A, TOP2A, NR4A2, PARP1, NR3C1, THRA, PCNA, SENP1, TOPORS, SAFB, NR1H4, PIAS3, CTBP1, TOP1, HDAC4,
H4C1

Gene list: SUMOylation
Link: https://reactome.org/PathwayBrowser/#/R-HSA-2990846
